Gene list: heparan sulfate proteoglycan metabolic process
Species: Homo sapiens
Database: Harmonizome dataset GO Biological Process Annotations 2025
Description: The chemical reactions and pathways involving any proteoglycan containing heparan sulfate, any member of a group of glycosaminoglycans that have repeat units consisting of alternating alpha-(1->4)-linked hexuronic acid and glucosamine residues, the former being a mixture of sulfated and nonsulfated D-glucuronic and L-iduronic acids, and the latter being either sulfated or acetylated on its amino group as well as sulfated on one of its hydroxyl groups. (Gene Ontology, GO_0030201)
Link: http://amigo.geneontology.org/amigo/term/GO:0030201
Set type: biological process
Association: gene-biological process associations from curated gene annotations
Measurement: association by literature curation

Genes (23):
B3GALT6, NAGLU, GPC1, GLCE, HS3ST3B1, UGDH, EXTL1, SGSH, B3GAT3, NDST3, GNS, HS3ST4, GLB1, SULF1, XYLT2, SULF2, XYLT1, EXT1, HPSE, EXTL3, IDUA, EXT2, SLC35D2
